microRNA set: GO0015813 l glutamate transport
Species: Mus musculus
Database: miEAA, miRWalk GO mature

microRNAs (12):
mmu-miR-7b-5p mmu-miR-340-5p mmu-miR-324-3p mmu-miR-425-5p mmu-miR-26a-5p mmu-miR-15a-5p mmu-miR-181a-5p mmu-miR-9-5p mmu-miR-301b-3p mmu-miR-24-3p mmu-miR-149-5p mmu-miR-136-5p
